# nephrotic syndrome type 12

Organism: Drosophila melanogaster
Source: Alliance of Genome Resources disease annotations
Evidence codes: IEA electronic annotation

A familial nephrotic syndrome characterized by early childhood onset of steroid-resistant progressive renal failure with focal segmental glomerulosclerosis that has material basis in homozygous or compound heterozygous mutation in the NUP93 gene on chromosome 16q13.

Associated genes (2):
- Nup93-1 (Nucleoporin 93kD-1): implicated, CEC (P{TRiP.HMS00898}unspecified) PMID:35211795 | implicated via orthology, IEA based on NUP93 (Hsa)
- Nup93-2 (Nucleoporin 93kD-2): implicated, CEC (P{TRiP.HMC03310}unspecified) PMID:35211795 | implicated via orthology, IEA based on NUP93 (Hsa)

Identifier: DOID:0080387
Synonyms: NPHS12; NUP93-RELATED CONDITION; NUP93-RELATED DISORDERS
Parent terms: is a autosomal recessive disease; is a familial nephrotic syndrome
